Organism: Homo sapiens
Source: Harmonizome dataset CTD Gene-Disease Associations
Set type: disease
Association: gene-disease associations by manual literature curation
Measurement: association by literature curation

Genes (1):
- B3GLCT (beta 3-glucosyltransferase)

Set: Krause-Kivlin syndrome
Peters plus syndrome is an autosomal recessively inherited syndromic developmental defect of the eye (see this term) characterized by a variable phenotype including Peters anomaly (see this term) and other anterior chamber eye anomalies, short limbs, hand abnormalities (i.e. broad distal extremities), characteristic facial features (upper lip with cupid bow, short palpebral fissures), cleft lip/palate and mild to severe developmental delay/intellectual disability. Other associated abnormalities reported in some patients include congenital heart defects (i.e. hypoplastic left heart, absence of right pulmonary vein, bicuspid pulmonary valve), genitourinary anomalies (hydronephrosis, renal hypoplasia, renal and ureteral duplication, multicystic dysplastic kidneys, glomerulocystic kidneys), and congenital hypothyroidism. (Orphanet Rare Disease Ontology, Orphanet_709)
Link: http://ctdbase.org/detail.go?type=disease&acc=MESH:C537617
